Phenotype: resistance to chemicals: normal (nikkomycin Z)
Species: Candida albicans SC5314
Database: Candida Genome Database phenotype annotations
Parent terms: is a resistance to chemicals: normal

Genes whose perturbation gives this phenotype (3):
- NIK1 (Nik1p): null, homozygous diploid, classical genetics PMID:11270409
- RIM101 (alkaline-responsive transcriptional regulator): null, homozygous diploid, classical genetics PMID:17005841
- SNF7 (ESCRT-III subunit protein): null, homozygous diploid, classical genetics PMID:17005841
